Organism: Homo sapiens
Source: Human Phenotype Ontology gene annotations

Genes with this phenotype in their diseases (6):
- IGF2 (insulin like growth factor 2): Beckwith-Wiedemann syndrome (OMIM:130650)
- GeneID:105259599: Beckwith-Wiedemann syndrome (OMIM:130650)
- KCNQ1 (potassium voltage-gated channel subfamily Q member 1): Beckwith-Wiedemann syndrome (OMIM:130650)
- NR0B1 (nuclear receptor subfamily 0 group B member 1): X-linked adrenal hypoplasia congenita (ORPHA:95702, frequent)
- KCNQ1OT1 (KCNQ1 opposite strand/antisense transcript 1): Beckwith-Wiedemann syndrome (OMIM:130650)
- CDKN1C (cyclin dependent kinase inhibitor 1C): Beckwith-Wiedemann syndrome (OMIM:130650)

Phenotype: Adrenocortical cytomegaly
The presence of large polyhedral cells with eosinophilic granular cytoplasm and enlarged nuclei in the adrenal cortex.
Identifier: HP:0008186
Parent terms: is a Abnormal adrenal morphology
